Organism: Homo sapiens
Source: DisGeNET, all sources
Class: Neoplastic Process

Score 0.1 to 0.3 (20):
ALK, EPHB2, FOXO1, GLI1, IGF1R, IGF2, MDM2, MYCN, MYOD1, MYOG, PAX3, PAX7, PIK3CA, PIK3CB, PIK3CD, PIK3CG, MAPK1, PTCH1, RHD, TP53

Score below 0.1, mostly text-mined (489):
AKT1, IGF1, VEGFA, CDKN2A, FGFR4, MET, MIR206, DES, EGFR, TGFB1, FSD1, FSD1L, CAV1, DMD, EWSR1, ABCB1, TNF, EGR1, EZH2, HRAS, PLAT, PLK1, MAPK8, MAP2K7, EZR,
HDAC9, TBC1D9, DICER1, PARP1, CCND1, CASP3, CDK4, CDKN1A, GLI2, HGF, NR4A1, IFNG, IL15, MMP2, MYC, NF1, NRAS, PTGS2, PTPN11, RB1, RPE65, SIX1, SLC2A1, STIM1, PROM1,
NCOA2, NES, TDP1, ARHGEF25, H19, MIR27A, DUX4, ACTB, BIRC2, BCL2, BMP4, BRAF, BUB1B, CASP8, CCK, CCND2, COL11A2, CRK, CRKL, MAPK14, CTNNB1, EGF, EPHA3, EPHB4, ERBB2,
FGFR1, FHL2, FOXF1, FOXM1, FN1, MTOR, GABPA, MSTN, HES1, IGFBP2, ILK, ITGA2, KIT, KIF22, KRAS, MMP9, ABCC1, NFE2L2, NHS, NOTCH3, CCN3, PDGFRA, PLG, PTEN, RAG2,
SMARCB1, SMO, STAT3, SYT1, TBX2, TRA, VIM, WEE1, AIMP2, TNFRSF10B, HDAC3, MBD2, GRAP2, ABCG2, YAP1, AHSA1, UTS2, IL24, PHB2, RNF19A, POLDIP2, EIF3K, OBP2A, SLC12A9, ACKR3,
KIDINS220, MIB1, ORAI1, DNER, MIR203A, MIR450B, AADAC, ACTL6A, ACVRL1, AP2A1, AGER, JAG1, ALB, ALPI, ALPP, ANPEP, XIAP, APP, RHOA, ARRB1, ATM, ATP2B1, BCL2L1, BMP2, SERPING1,
CA5A, CAV2, CAV3, CD47, CDC42, CDH15, CDKN1C, CDKN2B, CDKN2C, CEACAM5, CETN1, CEACAM3, CEACAM7, CLTC, CNR1, CYP2B6, DAG1, DCC, DMPK, DNMT3B, EDN3, ENG, ENO2, EPO, EPOR,
ERBB3, ERG, ESR1, ESR2, ETV4, F2R, F2RL2, F3, FCGRT, FGF2, FGFR3, GPC5, FOXF2, FOXS1, FOXO3, FLT1, FUS, G6PD, GLB1, GLI3, GPT, GSK3B, H2AX, CFH, CFHR1,
HIF1A, HLA-A, HLA-DMA, HMGB1, HMOX1, HNRNPH1, HOXB6, HRG, HSPA4, HSP90AA1, TNC, IAPP, ICAM1, IGFBP6, RBPJ, IL1R1, IL4, IL6, IL6ST, CXCL8, CXCR2, INSR, INSRR, IRS1, ITGAM,
JARID2, LGALS3, LIF, LTK, SMAD4, MB, MCL1, MDM4, MEF2C, MEF2D, KITLG, MGMT, CIITA, CD99, MKI67, MAP3K10, MMP14, MPST, MT-CO2, MYF5, MYF6, PPP1R12A, NACA, NBN, NELL1,
NEU2, NGF, GNE, NOS1, NOS2, NOTCH1, NPM1, YBX1, NTRK1, ODC1, SLC67A1, SERPINE1, PAK1, PAM, PAX9, PCNA, PDGFRB, SERPINF1, ABCB4, PLAG1, PLAU, PMS2, POU4F1, PPARA, PRKCI,
PKN1, MAPK3, PSG2, PTBP1, PTH, PTHLH, PTPRC, PVALB, MOK, RAF1, RASGRF1, RBBP7, RELA, ROCK1, RPS6KA2, RRM2, TSPAN31, CCL2, CCL5, CXCL12, MAP2K4, SGCA, SGK1, FBXW4, SHH,
SLPI, SMARCA1, SMARCA4, SNAI1, SNRPF, SOS1, SOX2, SOX11, SP1, SP3, SPP1, SRMS, SSX1, SSX2, SS18, STAT6, SYP, TAT, TAFAZZIN, TBX3, TRBV20OR9-2, TERT, TFCP2, TFE3, TFRC,
TGFBR1, TH, TNNT1, TTN, TXN, UCHL3, UTRN, UVRAG, WNT2, WT1, YES1, ZBTB16, CXCR4, ST8SIA4, HMGA2, ST8SIA2, COIL, TAM, CLTCL1, BFSP2, LMO4, TP63, PTCH2, NCOA1, TNFSF14,
TNFSF10, FADD, DLK1, DLEU2, KAT2B, NR1I2, SYNJ1, PHOX2B, WASF1, RGN, SLC16A4, SLC16A3, DYRK1B, LARGE1, NOG, BAG3, HDAC4, MAML1, HDAC6, ARPC5, LRPPRC, OLIG2, SPRY1, SPRY2, EFS,
MYCNOS, OLFM1, ENOX2, CARM1, CIB2, PDLIM5, IGF2BP1, HPSE, MTMR11, CKAP4, CHEK2, ZHX2, CEP164, MMRN1, SIRT2, HMGXB3, KDM1A, ZNF609, PPRC1, CIC, VPS13A, SATB2, SIRT1, HEY1, SUZ12,
ZNF281, SMUG1, BRD1, PANX1, PTPN22, DUX1, EML4, IGHV1-12, DLL1, TRAV29DV5, TRAJ60, TRAC, SETD2, CD274, MRM2, IL22, SDF4, LEF1, ETV7, SUFU, LUC7L3, NANS, FAM193B, P4HTM, FEV,
MSTO1, GOLPH3L, PACC1, MEG3, ZNF331, HES6, FEM1A, NLRP2, DEPDC1B, PDGFC, PCDHA4, PARD3, XAB2, CHPT1, PNPLA2, VANGL2, WDR48, CXCL16, IL21, GOLPH3, GORASP1, MARCKSL1, WNK1, GGCT, SLC52A2,
DHDDS, WLS, SPRY4, MAGT1, RITA1, TANC1, BMF, SLFN11, TNFRSF13C, TWIST2, PWAR1, PDIK1L, SMYD1, VGLL2, FNDC5, NUTM1, CAVIN1, CAVIN4, PRSS57, MIRLET7C, MIR145, MIR197, MIR214, MIR22, MIR223,
PLIN5, MIR378A, MIR431, MIR410, MIR486-1, MIR545, MIR411, MIR605, MIR874, DUX4L9, MTCO2P12, HBB-LCR, LOC110806263, H3P10

Disease: Adult Rhabdomyosarcoma
UMLS: C0279550
